# mitotic cell cycle G1 arrest in response to pheromone

Organism: Saccharomyces cerevisiae S288C
Source: Gene Ontology annotations
Aspect: biological process
Evidence codes: IMP mutant phenotype

The cell cycle regulatory process in which the mitotic cell cycle is halted during G1 as a result of a pheromone stimulus. An example of this process is found in Saccharomyces cerevisiae.

Genes annotated directly (3):
- FAR1 (cyclin-dependent protein serine/threonine kinase inhibiting protein FAR1): involved in, IMP PMID:2147873
- OPY2 (Opy2p): involved in, IMP PMID:9383053
- GRR1 (SCF ubiquitin ligase complex subunit GRR1): involved in, IMP PMID:15942932

Identifier: GO:0000751
Parent terms: is a negative regulation of mitotic cell cycle; part of response to pheromone triggering conjugation with cellular fusion
